meiotic recombination checkpoint (GO:0051598)
Drosophila melanogaster, FlyEnrichr library GO Biological Process GeneRIF Predicted zscore

Set type: genes predicted for the term from their co-expression with genes already linked to it

Genes (14):
asun, asl, Gen, polo, Caf1-55, His2Av, Prp19, Ran, JMJD6, Bub3, atms, Ote, sub, Incenp
